Organism: Caenorhabditis elegans
Source: WormEnrichr library Anatomic Associations WormBase 2018
Set type: genes associated with an anatomical structure

Genes (9):
- dpy-31 (Zinc metalloproteinase dpy-31)
- ets-4 (Transcription factor ets-4)
- unc-7 (Innexin;Innexin unc-7)
- inx-12 (Innexin-12)
- inx-13 (Innexin)
- pdfr-1 (Calcitonin receptor-like protein 1)
- inx-5 (Innexin-5)
- ptr-10 (SSD domain-containing protein)
- itx-1 (InTestinal NeureXin-like)

Gene set: OLLsoR(WBbt:0004440)
